# hereditary spastic paraplegia 52

Organism: Rattus norvegicus
Source: Alliance of Genome Resources disease annotations
Evidence codes: IEA electronic annotation

A hereditary spastic paraplegia that has material basis in mutation in the AP4S1 gene on chromosome 14q12.

Associated genes (1):
- Ap4s1 (adaptor related protein complex 4 subunit sigma 1): implicated via orthology, IEA based on AP4S1 (Hsa), ap4s1 (Dre)

Identifier: DOID:0110804
Synonyms: autosomal recessive spastic paraplegia 52; Cerebral Palsy, Spastic Quadriplegic, 6; CPSQ6; SPG52
Parent terms: is a autosomal recessive disease; is a spastic quadriplegic cerebral palsy; is a hereditary spastic paraplegia
